# positive regulation of membrane protein ectodomain proteolysis

Organism: Homo sapiens
Source: Harmonizome dataset GO Biological Process Annotations
Set type: biological process
Association: gene-biological process associations from curated gene annotations
Measurement: association by literature curation

Any process that activates or increases the frequency, rate or extent of membrane protein ectodomain peptidolysis. (Gene Ontology, GO_0051044)

Genes (15):
GPLD1, ADAM9, ADRA2A, IFNG, TNFRSF1B, FURIN, SNX9, NRDC, SNX33, TNF, IL1B, APOE, PACSIN3, SH3D19, ADAM8

Link: http://amigo.geneontology.org/amigo/term/GO:0051044
